Organism: Rattus norvegicus
Source: Rat Genome Database disease ontology annotations
Evidence codes: ISO sequence orthology

Genes annotated directly (2):
- Gad1 (glutamate decarboxylase 1): ISO from ClinVar PMID:16199547
- Hpdl (4-hydroxyphenylpyruvate dioxygenase-like): ISO from OMIM; ISO from ClinVar PMID:25741868

Disease: Neurodevelopmental Disorder with Progressive Spasticity and Brain White Matter Abnormalities
An autosomal recessive disorder characterized by impaired psychomotor development apparent in infancy. Affected individuals show poor overall growth, progressive microcephaly, and axial hypotonia, with later onset of spasticity. Brain imaging shows variable white matter abnormalities, including thin corpus callosum and poor myelination
Identifier: DOID:9004548
Synonyms: CPSQ1; NEDSWMA; quadriplegic spastic cerebral palsy 1
Parent terms: is a spastic quadriplegic cerebral palsy; is a Leukoencephalopathies; is a Neurodevelopmental Disorders; is a Muscle Spasticity
